# Gbx2 (gastrulation brain homeobox 2)

Organism: Mus musculus
Source: TFLink, small- and large-scale evidence

Targets (5):
Otx2, Lmo3, Shh, Robo1, Lhx9
